# large cell neuroendocrine carcinoma

Organism: Caenorhabditis elegans
Source: Alliance of Genome Resources disease annotations
Evidence codes: IEA electronic annotation

A lung large cell carcinoma that derives from neuroendocrine cells.

Associated genes (3):
- aat-3 (Large neutral amino acids transporter small subunit 1): marker via orthology, IEA based on SLC7A5 (Hsa)
- aat-2 (Amino Acid Transporter): marker via orthology, IEA based on SLC7A5 (Hsa)
- aat-1 (Large neutral amino acids transporter small subunit 1): marker via orthology, IEA based on SLC7A5 (Hsa)

Identifier: DOID:0050872
Parent terms: is a large cell carcinoma; is a lung large cell carcinoma
